Organism: Rattus norvegicus
Source: Gene Ontology annotations
Aspect: biological process
Evidence codes: ISO sequence orthology

Genes annotated directly (1):
- Ada (adenosine deaminase): acts upstream of or within, ISO

GO term: xanthine biosynthetic process
The chemical reactions and pathways resulting in the formation of xanthine, 2,6-dihydroxypurine, a purine formed in the metabolic breakdown of guanine but not present in nucleic acids.
Identifier: GO:0046111
Synonyms: xanthine anabolism; xanthine biosynthesis; xanthine formation; xanthine synthesis
Parent terms: is a purine nucleobase biosynthetic process; is a xanthine metabolic process
